Organism: Rattus norvegicus
Source: Rat Genome Database disease ontology annotations
Evidence codes: ISO sequence orthology

Genes annotated directly (1):
- Vps33b (VPS33B, late endosome and lysosome associated): ISO from OMIM; ISO from ClinVar PMID:15052268

Disease: Keratoderma-Ichthyosis-Deafness Syndrome, Autosomal Recessive
A disease characterized by severe palmoplantar keratoderma, mild generalized ichthyosis, and progressive sensorineural deafness. Caused by homozygous or compound heterozygous mutation in the VPS33B gene on chromosome 15q26.
Identifier: DOID:9000149
Synonyms: KDIDAR
Parent terms: is a sensorineural hearing loss; is a ichthyosis; is a palmoplantar keratosis
